Organism: Homo sapiens
Source: Harmonizome dataset GO Biological Process Annotations 2023
Set type: biological process
Association: gene-biological process associations from curated gene annotations
Measurement: association by literature curation

Genes (14):
DNM1L, FIS1, GDAP1, MFF, MIEF1, MTFP1, MTFR1, MTFR1L, MTFR2, MUL1, OPA1, PRKN, SLC25A46, UCP2

Gene list: mitochondrial fission
The division of a mitochondrion within a cell to form two or more separate mitochondrial compartments. (Gene Ontology, GO_0000266)
Link: http://amigo.geneontology.org/amigo/term/GO_0000266
